# PMC4082364-supp Ddu111 Ddu111Supp table6.xls-Table S6-Table S6 Wilm3 Cells shWT1- TRX Factor Enrichment In Down-Regulated Gene Set

Organism: Homo sapiens
Source: Enrichr library Rummagene signatures
Set type: gene sets mined from supplementary tables of open-access papers
Resource: https://rummagene.com/

Labelled down (14):
CREB1, E2F1, EGR1, ESR1, ETS1, GATA3, HIF1A, IRF4, NANOG, NANOGP1, NANOGP8, SP1, YY1, ZNF143

Study: PMC4082364
